# negative regulation of SNARE complex assembly

Organism: Canis lupus familiaris
Source: Gene Ontology annotations
Aspect: biological process
Evidence codes: IEA electronic annotation

Any process that decreases the frequency, rate or extent of assembly of the SNARE complex. The SNARE complex is a protein complex involved in membrane fusion; a stable ternary complex consisting of a four-helix bundle, usually formed from one R-SNARE and three Q-SNAREs with an ionic layer sandwiched between hydrophobic layers.

Genes annotated directly (1):
- ANKRD27 (ankyrin repeat domain 27): involved in, IEA

Identifier: GO:0035544
Parent terms: is a negative regulation of protein-containing complex assembly; is a negative regulation of vesicle fusion; is a regulation of SNARE complex assembly
Regulates: negatively regulates SNARE complex assembly
